GO term: positive regulation of epithelial cell migration
Species: Homo sapiens
Database: Gene Ontology annotations
Description: Any process that activates or increases the frequency, rate or extent of epithelial cell migration.
Identifier: GO:0010634
Parent terms: is a regulation of epithelial cell migration; is a positive regulation of cell migration
Regulates: positively regulates epithelial cell migration
Child terms with annotated genes: positive regulation of keratinocyte migration (12)
Aspect: biological process
Evidence codes: IBA biological aspect of ancestor; IDA direct assay; IEA electronic annotation; IGI genetic interaction; IMP mutant phenotype; ISS sequence or structural similarity

Genes annotated directly (33):
- TGFB2 (transforming growth factor beta 2): involved in, IDA PMID:17960115
- RREB1 (ras responsive element binding protein 1): involved in, IMP (occurs in mammary gland epithelial cell) PMID:18394891
- SOX9 (SRY-box transcription factor 9): involved in, IMP PMID:21512138
- FGF10 (fibroblast growth factor 10): involved in, IDA PMID:17500053
- HDAC6 (histone deacetylase 6): involved in, IMP PMID:12024216
- HIF1A (hypoxia inducible factor 1 subunit alpha): involved in, IEA; ISS PMID:18037992
- PLCG2 (phospholipase C gamma 2): involved in, IBA
- INSL3 (insulin like 3): involved in, IDA PMID:23539510
- PRKCE (protein kinase C epsilon): involved in, IMP PMID:17603037
- MIR222 (microRNA 222): involved in, IGI with RNAcentral:URS0000170CF4_9606 PMID:21673316
- PFN1 (profilin 1): involved in, IMP PMID:23153535
- CLASP2 (cytoplasmic linker associated protein 2): involved in, IMP PMID:24859005; IEA
- IFNG (interferon gamma): involved in, IDA PMID:11698262
- PLCG1 (phospholipase C gamma 1): involved in, IMP PMID:17229814; IBA
- CLASP1 (cytoplasmic linker associated protein 1): involved in, IMP PMID:24859005; IEA
- TACR1 (tachykinin receptor 1): involved in, IEA
- DOCK5 (dedicator of cytokinesis 5): involved in, IMP PMID:19004829
- SRC (SRC proto-oncogene, non-receptor tyrosine kinase): involved in, IMP (has input VIL1) PMID:18054784
- ENPP2 (ectonucleotide pyrophosphatase/phosphodiesterase 2): involved in, IGI with VIL1 PMID:18054784; IMP PMID:18054784
- PTK2 (protein tyrosine kinase 2): involved in, IGI with RNAcentral:URS000060A1F4_9606 (part of positive regulation of epithelial to mesenchymal transition) PMID:26944318
- ITGA2 (integrin subunit alpha 2): involved in, IEA
- PPM1F (protein phosphatase, Mg2+/Mn2+ dependent 1F): involved in, IMP PMID:20016286
- BMPR2 (bone morphogenetic protein receptor type 2): involved in, IDA PMID:12819188
- MIR221 (microRNA 221): involved in, IGI with RNAcentral:URS00002C6949_9606 PMID:21673316
- TAC1 (tachykinin precursor 1): involved in, IEA
- RAB11A (RAB11A, member RAS oncogene family): involved in, IMP PMID:22613965
- CAPN7 (calpain 7): involved in, IDA PMID:23855590
- RTN4 (reticulon 4): involved in, IMP PMID:27353365
- CTSH (cathepsin H): involved in, ISS; IEA
- VIL1 (villin 1): involved in, IDA PMID:17229814; IGI with ENPP2 PMID:18054784; IMP PMID:18054784
- RAB25 (RAB25, member RAS oncogene family): involved in, IMP PMID:22613965
- GLIPR2 (GLI pathogenesis related 2): involved in, IDA (occurs in epithelial cell of proximal tubule) PMID:23516513
- DOCK1 (dedicator of cytokinesis 1): involved in, IMP PMID:19004829

Further genes annotated to more specific terms (11):
ADAM9 ARF6 EPB41L4B FGF7 HAS2 HBEGF IQSEC1 MAP4K4 MAPRE2 MMP9 MTOR
